# RNA polymerase I activity (GO:0001054)

Organism: Mus musculus
Source: miEAA, GO Annotations indirect mature

microRNAs (31):
- mmu-miR-10a-5p
- mmu-miR-10b-5p
- mmu-miR-1199-5p
- mmu-miR-1896
- mmu-miR-1954
- mmu-miR-2136
- mmu-miR-24-3p
- mmu-miR-298-5p
- mmu-miR-3064-5p
- mmu-miR-3066-5p
- mmu-miR-3085-3p
- mmu-miR-339-5p
- mmu-miR-3473d
- mmu-miR-350-3p
- mmu-miR-363-5p
- mmu-miR-378a-3p
- mmu-miR-431-5p
- mmu-miR-434-3p
- mmu-miR-452-3p
- mmu-miR-453
- mmu-miR-5106
- mmu-miR-5135
- mmu-miR-546
- mmu-miR-669e-5p
- mmu-miR-674-5p
- mmu-miR-694
- mmu-miR-706
- mmu-miR-709
- mmu-miR-7a-5p
- mmu-miR-7b-5p
- mmu-miR-876-5p
